Organism: Homo sapiens
Source: Enrichr library Rummagene signatures
Set type: gene sets mined from supplementary tables of open-access papers
Resource: https://rummagene.com/

Labelled up (377):
ABCE1, ABCF2, ABCF2-H2BK1, ACADM, ACTL6A, ACTR2, ADAM9, ADSS2, AHCTF1, AHCYL1, ALCAM, ALDH1A1, AMZ2, ANXA1, ANXA3, ANXA4, ANXA5, AP3S1, API5, AREG, ARGLU1, ARL1, ARL4C, ARRDC3, ATG3,
ATP13A3, ATP1B1, ATP2C1, ATP5F1A, ATP6V1H, AZIN1, B3GNT5, B4GALT4, BAIAP2, BCAS2, CA2, CALM1, CALM2, CAP1, CAPN2, CAPRIN2, CAPZA1, CASP3, CCDC47, CCNE1, CCNE2, CCT2, CD164, CD46, CDC50A,
CDC6, CDCA7, CDCA7L, CEBPZ, CENPF, CENPK, CEP55, CETN3, CHAC2, CHMP2B, CHRAC1, CLIC4, CMPK1, CNN3, COMMD8, COPB2, COPS2, CREG1, CRIM1, CRY1, CSE1L, CUL1, CUTC, CXCL5, CXCL6,
CXXC5, CYRIB, DARS1, DCAF12L1, DCAF12L2, DCK, DCPH1, DCTD, DDX17, DDX5, DEK, DERA, DHX15, DHX9, DIDO1, DIMT1, DLD, DNAJC10, DONSON, DSCC1, DST, DUT, DYNLL2, DYNLT3, EBAG9,
ECT2, EID1, EIF3A, EIF4A2, EIF4G2, ELAVL1, ELOVL5, EPRS1, ERBIN, ERGIC2, ESD, EXO1, FAIM, FAM3C, FBXO4, FBXO5, FEZ2, FN1, FUS, FZD6, GALNT1, GCSH, GDI2, GFRA1, GGH,
GMNN, GMPS, GNG12, GSPT1, GTF2H2, GTF2H2C, GTF2H2C_2, GUF1, HACD3, HAT1, HAUS1, HDAC1, HDAC2, HIF1A, HJURP, HNRNPA0, HNRNPH1, HNRNPH2, HNRNPR, HOXD9, HSD17B4, HSP90AB1, HSP90AB3P, HSPA4, HSPA9,
HSPH1, HTATSF1, IARS2, IGFBP3, ISOC1, ITGAV, ITGB1, ITM2B, IVNS1ABP, KCTD12, KIAA1191, KLF6, KTN1, LACTB2, LAMP2, LIPA, LMAN1, LMBR1, LMCD1, LMNB1, LPGAT1, LRRCC1, LUC7L2, MAGOHB, MAL2,
MARCHF7, MARCKS, MATN2, MATR3, MCM6, METAP2, METTL9, MFSD1, MINPP1, MMD, MMGT1, MND1, MORC4, MORF4L2, MOXD1, MRM2, MSH2, MSH6, MTERF3, MTHFD1, MTIF2, MTX2, MYBL2, MYLK, NAA20,
NAA50, NAE1, NAP1L4, NARS1, NARS2, NCAPG2, NCEH1, NCKAP1, NDFIP2, NDUFA5, NETO2, NMD3, NME7, NOP14, NRBP1, NUCB2, NUCLEOLIN, NUP107, NUP37, ODC1, ORMDL1, OSBPL9, OSGIN2, OXTR, PABIR2,
PABPC4, PAM, PAPOLA, PAPSS1, PCLAF, PCNA, PCNP, PDCD10, PDGFA, PDGFC, PEG10, PGM1, PGRMC2, PIGW, PLXNB3, PNN, POGLUT2, PON2, PPA2, PPCS, PPIG, PPIP5K2, PPME1, PPP1CB, PRDX3,
PRIM1, PRKAA1, PRKAG2, PRKDC, PRPF40A, PRPS2, PSAT1, PTPN1, PTPN11, RAB12, RAB1A, RAB21, RAD18, RAD21, RAD51AP1, RANBP2, RAP1A, RBL2, RBM12, RBMS3, RCN2, RDH10, RFC3, RFT1, RGS2,
RHOB, RND3, RPA1, RPP40, RRM2, SBDS, SCD, SCOC, SCP2, SDC2, SEC23B, SERBP1, SERPINE2, SF3B1, SGK1, SH2B3, SIK1, SKP1, SLBP, SLC20A1, SLC30A1, SLC30A9, SLC39A6, SLC39A8, SLC4A7,
SLC6A15, SMC3, SNAI2, SNRNP27, SNX2, SNX3, SNX6, SOAT1, SPARC, SPCS3, SPP1, SRP54, SRSF5, SSB, SUB1, SUCLA2, SYNCRIP, TAF1D, TATDN1, TCEA1, TCEAL5, TCEAL8, TCEAL9, TCERG1, TFAM,
TGFB2, THAP12, THBS1, TM2D1, TMED7, TMED7-TICAM2, TMEM123, TMEM33, TMPO, TOP1, TOP2B, TPD52, TPD52L1, TPM4, TPP1, TRAM1, TRIP13, TRUB1, TSPAN13, TTC4, TWF1, TYMS, UBA3, UBE2A, UBE2H,
UBE2K, UBQLN1, UCHL5, UFM1, UNG, USP1, USP14, USP39, UTP6, VAMP7, VCAN, VDAC3, VMA21, VPS26A, WSB1, WWTR1, YEATS4, YWHAE, YWHAG, YWHAH, ZC3H15, ZFP36L1, ZFYVE21, ZIC1, ZMPSTE24,
ZNF146, ZNF367

Gene list: PMC4102598-ppat.1004274.s014.xlsx-Up- Or Down-regulated Gene IDs-Unnamed 6
Study: PMC4102598
